Therapeutic Target Database, successful target

Drugs by highest clinical status
Approved: Connexyn (agonist); Lofexidine (agonist); MOXONIDINE (inhibitor)
IND submitted: A295
Phase 3: Guanfacine
Phase 2: MEDETOMIDINE (inhibitor)
Phase 1: DSP-1200 (antagonist)
Discontinued in Phase 2: NMI-870 (modulator); MAZAPERTINE (inhibitor)
Terminated: S-18616 (modulator); SK&F-104078 (inhibitor); WB-4101 (inhibitor); SNAP-5089 (inhibitor); A-80426 (inhibitor)
Investigative: 7-Nitro-1,2,3,4-tetrahydro-isoquinoline (inhibitor); 3-Methyl-7-nitro-1,2,3,4-tetrahydro-isoquinoline (inhibitor); AKUAMMIGINE (inhibitor); BRL 44408 (antagonist); SK&F-29661 (inhibitor); Chloroethylclonidine (agonist); (1H-Benzoimidazol-5-yl)-(1H-imidazol-2-yl)-amine (inhibitor); (1H-Imidazol-2-yl)-quinoxalin-6-yl-amine (inhibitor); (S)-3-Methyl-1,2,3,4-tetrahydro-isoquinoline (inhibitor); 8-Methoxy-1,2,3,4-tetrahydro-benzo[h]isoquinoline (inhibitor); 1,2,3,4-tetrahydroisoquinoline (inhibitor); (3-Ethyl-indol-1-yl)-propyl-pyridin-4-yl-amine (inhibitor); C-(6-Methoxy-naphthalen-1-yl)-methylamine (inhibitor); PIPEROXAN (inhibitor); 1,2,3,4-Tetrahydro-benzo[h]isoquinolin-8-ol (inhibitor); MEZILAMINE (inhibitor); METHYLNORADRENALINE (inhibitor); GNF-PF-3878 (inhibitor); 5-Aminomethyl-naphthalen-2-ol (inhibitor); 2,3-Dihydro-1H-isoindole (inhibitor); C-Naphthalen-1-yl-methylamine (inhibitor); 1,2,3,4,5,6-Hexahydro-benzo[c]azocine (inhibitor); Butyl-indol-1-yl-pyridin-4-yl-amine (inhibitor); 6,7,8,9-Tetrahydro-5-thia-8-aza-benzocycloheptene (inhibitor); SK&F-64139 (inhibitor); Indol-1-yl-pyridin-4-yl-amine (inhibitor); (R)-3-Methyl-1,2,3,4-tetrahydro-isoquinoline (inhibitor); GNF-PF-2857 (inhibitor); 3-Fluoromethyl-1,2,3,4-tetrahydro-isoquinoline (inhibitor); Ethyl-indol-1-yl-pyridin-4-yl-amine (inhibitor); AR-129330 (inhibitor); JP1302 (inhibitor); 2,3,4,5-Tetrahydro-benzo[f][1,4]oxazepine (inhibitor); 1,2,3,4,4a,5,10,10a-Octahydro-benzo[g]quinoline (inhibitor); (3-Methyl-indol-1-yl)-propyl-pyridin-4-yl-amine (inhibitor); 2,3,4,5-Tetrahydro-1H-benzo[c]azepine (inhibitor); 1,2,3,4-Tetrahydro-isoquinolin-7-ol (inhibitor); Indol-1-yl-methyl-pyridin-4-yl-amine (inhibitor); 3-Methoxymethyl-1,2,3,4-tetrahydro-isoquinoline (inhibitor); 2,3,4,5-Tetrahydro-1H-benzo[e][1,4]diazepine (inhibitor); SNAP-5150 (inhibitor); (2-Methyl-indol-1-yl)-propyl-pyridin-4-yl-amine (inhibitor); (1,2,3,4-Tetrahydro-isoquinolin-3-yl)-methanol (inhibitor); 3-Methyl-1,2,3,4-tetrahydro-isoquinoline (inhibitor); Indol-1-yl-prop-2-ynyl-pyridin-4-yl-amine (inhibitor); Tramazoline (inhibitor); 1',2',3',6'-Tetrahydro-[2,4']bipyridinyl (inhibitor); Ciproxifan (antagonist); 1-(3-Fluoro-pyridin-2-yl)-4-methyl-piperazine (inhibitor); (2-Bromo-phenyl)-(1H-imidazol-2-yl)-amine (inhibitor); 1-(pyridin-2-yl)piperazine (inhibitor); TRACIZOLINE (inhibitor); (2,6-Dichloro-phenyl)-(1H-imidazol-2-yl)-amine (inhibitor); S-34324 (inhibitor); 4-Benzo[b]thiophen-4-yl-1H-imidazole (inhibitor); 2-BFi (inhibitor); TRYPTOLINE (inhibitor); 7-Methoxy-2,3,4,9-tetrahydro-1H-beta-carboline (inhibitor); [3H]RX821002 (inhibitor); 1,2,3,4-Tetrahydro-pyrazino[1,2-a]indole (inhibitor)
Investigative: 4-(4-Methyl-indan-1-yl)-1H-imidazole (inhibitor); 4-(1-Naphthalen-1-yl-ethyl)-1H-imidazole (inhibitor); 1-((S)-2-aminopropyl)-1H-indazol-6-ol (inhibitor); Beta-methoxyamphetamine (agonist); R-226161 (inhibitor); (+/-)-nantenine (inhibitor); 4-(4-butylpiperidin-1-yl)-1-o-tolylbutan-1-one (inhibitor)

Function: The rank order of potency for agonists of this receptor is oxymetazoline > clonidine > epinephrine > norepinephrine > phenylephrine > dopamine > p-synephrine > p-tyramine > serotonin = p-octopamine. For antagonists, the rank order is yohimbine > phentolamine = mianserine > chlorpromazine = spiperone = prazosin > propanolol > alprenolol = pindolol. Alpha-2 adrenergic receptors mediate the catecholamine-induced inhibition of adenylate cyclase through the action of G proteins.
Class: GPCR rhodopsin
Synonyms: Alpha-2AAR; Alpha-2A adrenoreceptor; Alpha-2A adrenoceptor; Alpha-2A adrenergic receptor; Alpha-2 adrenergic receptor subtype C10; ADRAR; ADRA2R
Gene: ADRA2A
Target: Adrenergic receptor alpha-2A (ADRA2A)
